Organism: Homo sapiens
Source: miEAA, miRTarBase mature

microRNAs (15):
- hsa-miR-6868-3p
- hsa-miR-6734-3p
- hsa-miR-623
- hsa-miR-3667-3p
- hsa-miR-4755-5p
- hsa-miR-5006-3p
- hsa-miR-211-5p
- hsa-miR-4659b-3p
- hsa-miR-5088-3p
- hsa-miR-627-3p
- hsa-miR-6875-3p
- hsa-miR-2355-5p
- hsa-miR-204-5p
- hsa-miR-3124-3p
- hsa-miR-4659a-3p

microRNA set: ZNF385D
